abnormality of the skull
Homo sapiens, Harmonizome dataset HPO Gene-Disease Associations

An abnormality of the skull, the bony framework of the head which is comprised of eight cranial and fourteen facial bones. (Human Phenotype Ontology, HP_0000929)

Link: http://compbio.charite.de/hpoweb/showterm?id=HP:0000929
Set type: phenotype
Association: gene-phenotype associations by mapping disease genes to disease phenotypes
Measurement: association by data aggregation

Genes (1124):
GDF3, MMACHC, CC2D2A, CEP152, ARID1B, TUBB, CEP290, EVC2, TMEM216, ABCC9, L2HGDH, TCIRG1, NAA10, DNAL1, USB1, NBAS, IDUA, TRIP11, FAM20C, LRAT, ADAMTSL2, GUCY2D, TG, TMEM67, DKC1,
FNBP4, STIL, TRAPPC11, FUCA1, TBX1, KAT6B, SLC16A2, LCA5, EP300, AXIN2, FOXC1, CLIP2, VPS33B, RAD51C, WNT7A, SLCO5A1, FCGR3A, CCBE1, WNT3, QARS, GCDH, B9D1, TNFSF11, MCOLN1, ST3GAL5,
ANKH, COL1A2, RNASEH2A, CDKL5, MEIS2, PDHX, FBXL4, POMT2, CYP26B1, STAC3, DIS3L2, LAMB1, RNASEH2B, CHRNB1, MYD88, CHUK, SGSH, ACE, DNMT3B, GPC6, FGD1, B3GLCT, KCTD1, SLC6A8, ERCC3,
SDHC, AP1S2, COG4, TUBB4A, KIF7, MED17, EDN1, ARSB, RNU4ATAC, TBX6, SAMHD1, CPLANE1, DDX59, IQCB1, TMEM237, ERCC8, CCDC22, TGFBR1, RNF135, PEX1, PPIB, MT-ND5, TMEM165, BRAF, COG1,
EFTUD2, TBCE, ALPL, GFM1, FREM1, GNPTAB, CHN1, JAM3, PAX8, FOXG1, GATA4, SPAG1, DYNC2H1, SLC26A2, CD81, HMGB3, GJA5, SOST, AKT1, ARHGAP31, DNAAF4, CYFIP1, COL4A1, PEX19, CYP1B1,
ATP6V0A2, MLC1, SHANK3, ATP10A, SEMA5A, GDF6, ITCH, NDUFS6, CRBN, PALB2, C2CD3, VPS13B, PDE6D, KANSL1, PRTN3, SLC2A1, SIX3, GTF2I, TRAF6, HOXD13, DOK7, ZNF469, RTEL1, CRB1, DPM2,
BCR, MED12, ERF, MT-ND4, SNAI2, TAF2, TGFB3, RAB39B, B3GAT3, COG6, ATP7A, RTTN, HSPG2, IFITM5, PLOD3, KCNJ11, SLC20A2, NPHP1, TCF12, DYNC2I2, TRIM37, MID1, MESP2, FBN2, COX4I2,
MT-TH, LTC4S, FLNA, XPA, TBX22, SMOC1, ANK1, KLHL41, MT-TQ, NDP, CTNND2, FOXRED1, FREM2, SLC9A6, CTSK, EPG5, CDC6, HYLS1, PAX2, NCF1, GHR, BBS4, LMNA, ABAT, GMPPA,
EIF4A3, TAFAZZIN, SHH, KIF2A, SRCAP, CLPP, PORCN, GLE1, RFC2, NSDHL, RPGRIP1, BUB1, MMP2, LRBA, VRK1, FARS2, ZBTB24, GLI2, CEP57, DRC2, PAX1, HNF1B, ALG1, NOTCH2, NECTIN1,
BUB3, BMP1, FGF10, IRX5, SNX10, CEP41, SNRPN, PHC1, DNAAF19, CTLA4, DNAAF3, RAI1, CHRNA1, SLC25A19, TBXAS1, CHRND, HLA-DPB1, PITX1, CRX, NUBPL, FGF3, UBB, CPAP, NCF4, HMGA2,
A2ML1, KDM6A, HESX1, FLII, SPR, COL9A1, GAD1, RELN, DHCR7, TBC1D7, SKIC3, HDAC8, SETD5, SLC35A2, PLOD2, RAPSN, FANCE, FOS, SLC2A10, ITGA8, PIK3R1, BBS2, AGGF1, NF1, EFNB1,
COL9A3, RPS19, VTI1A, FRAS1, UBA1, PROP1, RSPH4A, IMPDH1, DHFR, CLCF1, TRIM32, ZNF335, SIM1, TFAP2A, HEXB, AGL, RAF1, PTHLH, SKI, RIT1, ELN, TCF3, ZC4H2, PTPN11, ODAD2,
DSE, ACTB, PIGV, ARSL, MAP2K2, SIX5, AP3B1, SPATA7, CUL7, ALDH18A1, TERT, DNAAF1, HHAT, PEX2, TNFRSF13C, UNC119, EZH2, GNPTG, MCM4, AIPL1, EFEMP2, CD79B, BMP15, DNAAF2, PEX26,
NR5A1, MYH3, PIEZO2, FKTN, HSPD1, NHS, KLLN, MPST, GNPAT, MTFMT, FANCL, PEX3, ZNF592, MT-TS2, WDPCP, MTM1, PEX5, ACAN, PNPO, KCTD7, KMT2D, IGLL1, ALX4, CHL1, WNT10A,
MGP, CUL4B, ATM, RD3, P3H1, TRPV4, STAMBP, AMACR, CRKL, PRKCD, RPL5, SPTAN1, UBE3B, PNPLA6, ATPAF2, KNL1, UBR1, ETFB, BANF1, ERCC6L2, SOS1, RBM28, GORAB, SALL1, LIG4,
ERCC5, IL1RAPL1, MRPS22, ASPNAT, B3GNT1, NOTCH3, POU1F1, IKBKG, RUNX2, FGFR1, VIPAS39, TCTN1, PTDSS1, ATIC, CASK, SYNGAP1, PAK3, MASP1, SPRED1, PAX9, NELFA, B4GALT1, LRP2, FKRP, CTDP1,
SLC17A5, PTCH2, SEPSECS, BCOR, MS4A1, PTEN, GALNS, MT-CO3, BBS12, CEP63, IRF6, SDHB, MPDZ, G6PC3, RMRP, AUH, BLNK, TRHR, LETM1, POMT1, MGAT2, KCNJ8, EDAR, NEK1, EIF2B1,
SMARCB1, TUBG1, DLL3, KIT, SCARF2, CCDC39, EMG1, KCNT1, ESCO2, FTO, ABCD3, WAS, CYBB, COX15, PSMC3IP, TAP2, FGFR2, DUOXA2, SMAD4, TUBA8, PTCH1, L1CAM, BMPER, ADA, ERCC2,
EIF2B2, MOGS, CHST14, TSC1, NDUFA11, CYP27B1, CFI, LRP5, PPT1, SLC34A3, RPS6KA3, TUBA1A, RPE65, NRAS, STUB1, IGBP1, MAN1B1, SUCLA2, COL10A1, SDHD, ARNT2, PEX11B, ANO5, MCPH1, MBTPS2,
ERBB3, FBN1, AP4S1, NME8, COL3A1, DPYD, COQ9, ARID1A, TNXB, AHI1, BCAP31, SH3PXD2B, PGM1, PQBP1, MECP2, NFKBIA, LBR, NHEJ1, RARS2, TRAPPC9, PAX6, PEX10, BRCA2, GLB1, WDR35,
MIR17HG, PAX3, LRP4, TREX1, CHRNE, FANCG, GLI3, NKX2-5, NDN, PIGN, EIF2B5, GUSB, FBLN5, ELOVL4, ARX, IHH, FANCD2, AHDC1, RSPH1, CRTAP, SP7, DLAT, WWOX, POLG, ZEB2,
OCA2, IL11RA, NOP10, B9D2, IFT80, COL5A2, HUWE1, CA2, TMEM70, ALMS1, COX7B, GJB6, FMR1, NKX2-1, PGAP2, H19, BMP2, EDA, MAN2B1, METTL23, IGF1R, PLG, NDUFAF1, CLP1, ROR2,
GATA5, DDR2, B4GALT7, MVK, RET, ARVCF, JAG1, NDUFS2, AMER1, DDX11, NDUFB9, TBX15, EYA1, RNF216, RAB18, TBC1D24, COL5A1, MMP14, SF3B4, MT-CO1, ASPH, PMM2, SPART, BTK, OFD1,
HSD17B4, AIP, TTC8, TULP1, MKKS, STAT3, IGHM, CANT1, GNE, BDNF, EBP, DLX3, SULF1, RAD21, IFT43, SUFU, WNK1, SERPINH1, MT-CO2, DOCK8, TSC2, ECEL1, NDUFAF2, HDAC6, SLC3A1,
ANTXR2, NDUFV1, QDPR, TMEM231, HOXB1, CEP135, DPAGT1, NPR2, TSEN54, ASPM, COL18A1, RAB23, PHEX, ICOS, EIF2B4, PYCR1, MT-ND1, GK, PRKAR1A, AP4E1, COLEC11, POR, HYDIN, TCOF1, IFT27,
BBS5, PHF6, SP110, HRAS, MSX1, KCNJ1, GBA1, CR2, ACTG1, PDGFRB, EXT1, PRRX1, PPM1B, SOX2, GPC3, SLC26A4, PSAT1, FLVCR2, ACSL4, MTHFR, TUBB3, PITX2, ZNF423, PDHA1, GRIA3,
SIX6, THOC6, KCNJ2, KCNAB2, TMEM138, MAFB, NIN, SCN9A, DYM, PLCB4, PNP, LEMD3, EXOSC3, RDH12, KIF11, CYP2R1, CLCN7, NDUFV2, TGFBR2, CSF3R, SNIP1, SOX9, PCNT, NAGLU, SMARCA2,
UPB1, IER3IP1, SUMF1, HIRA, NFKB2, ATRX, EDARADD, CD96, PDE4D, NDUFAF4, LINS1, MOCS1, STT3B, NDUFAF3, XYLT1, NDUFB3, RETREG1, ZBTB18, OBSL1, IL21R, TSHR, CSPP1, ACOX1, SH2B1, SNAP29,
NDUFS1, OCRL, ARFGEF2, BSCL2, STT3A, EDA2R, TBX4, TRMT10A, POMGNT1, RAB40AL, ALX3, HCCS, CAMKMT, SHOX, PLP1, GNAQ, B3GALNT2, SMC3, LIMK1, TECPR2, DRC1, BAZ1B, CHD7, MPLKIP, SLC35D1,
FH, SRD5A3, CDT1, ACP5, AGTR1, KCNJ13, GJB3, SMARCA4, SYN1, ETFDH, RAD50, NALCN, UBE3A, EPHX1, POLR1C, NPHP3, TP63, CITED2, PDSS1, FIG4, DMP1, RBM10, LRRC8A, MAP2K1, PIK3CA,
CTCF, TGFB2, OCLN, PIGT, PEX16, GSC, FGFR3, SOX11, INPPL1, FANCB, ERCC4, SNX3, PEX6, HES7, KPTN, MPL, EIF2AK3, AKT3, FANCF, CYBA, IGF1, DUOX2, RIPK4, PIGA, CHKB,
NIPBL, CILK1, GPSM2, PIK3R2, SEC23A, PKHD1, CCDC40, NDUFS4, AIMP1, TNNI2, BBS1, ETFA, ARL13B, FERMT1, IFIH1, POMK, NEU1, GDF1, AP4B1, LZTFL1, TCTN3, MPC1, AGPAT2, POC1A, DNA2,
PTF1A, ZDHHC9, EXT2, KIF5C, HEPACAM, HERC2, PCNA, VSX1, ZMPSTE24, AGT, TCTN2, NSD1, MT-TL1, RBPJ, GNS, FAT4, DNAI2, NDUFS3, NDUFAF5, UBE2A, THRB, PLA2G6, CDK5RAP2, IYD, FLNB,
TWIST1, PTPN22, AGA, PIGL, MSX2, OTX2, NMNAT1, POLD1, KCNQ1OT1, KIF1A, FOXE1, TMCO1, ABCD4, SLC5A5, TSEN34, DEAF1, FKBP10, SC5D, WDR19, MEGF8, C12orf57, CNTN1, HBA2, PAH, DNAAF11,
B3GALT6, PTH1R, DLD, WASHC5, GLYCTK, ATRIP, SLC29A3, ADAR, BRWD3, WDR62, SETBP1, CHRNA7, IL2RG, INSR, RPGR, HGSNAT, CDON, FANCI, DNAAF5, ACTG2, DPYS, NFIX, GFAP, KIF22, ORC6,
TGFA, RBM8A, REN, LIFR, PHGDH, ANKRD11, BPNT2, TRPS1, COL2A1, SLC25A1, IFT140, ORC1, FANCA, RBBP8, FANCM, AMPD2, ALG13, MT-TS1, TNNT3, MT-TF, PEX12, YWHAE, SATB2, TUBGCP6, NDUFA1,
CD19, PIGO, COMT, ERCC6, ASNS, VARS2, ARL6, ZBTB20, ZSWIM6, NEXMIF, PTS, INS, TPO, THRA, GP1BB, TBX2, BLM, HCFC1, PEX13, PUF60, VPS53, AP4M1, ODAD1, GJA1, DYNC1H1,
TINF2, DNM1L, LTBP3, TBL2, BBS10, DPP6, SLX4, HBA1, ORC4, COL9A2, GRIP1, CTNNB1, TTI2, HBB, NSUN2, STRADA, ADAT3, LHX4, ZBTB16, IDS, ALDH3A2, DGUOK, ZIC2, AAAS, TAT,
LIAS, TSHB, PNKP, NCF2, SCN4A, LHX3, SMARCE1, IFT122, CRPPA, PRDM16, GPC4, GMPPB, KIFBP, RECQL4, SLC35C1, FAM111A, TPM2, PEX7, ASXL1, GATA6, GJB4, PUS1, PEX14, ACTA1, MBD5,
CREBBP, FAM20A, PGAP3, WNT5A, D2HGDH, CRLF1, ALG3, CFAP298, LFNG, DNAI1, CPT2, COL11A2, RNF168, ERCC1, GTF2H5, PHF21A, TNFSF12, ADAMTS2, LRPPRC, CYB5R3, ADAMTS10, IBA57, BMP4, SMS, MGME1,
DPM1, ANTXR1, NBN, TUBB2B, CCDC8, GNAS, TAP1, LARP7, RAG2, ASPA, EIF2B3, NLRP3, CDKN1C, STRA6, AMMECR1, NTNG1, ABCC8, GCK, MOCS2, SIL1, PREPL, HDAC9, DOLK, ATR, RAB3GAP2,
BUB1B, CHMP1A, RNASEH2C, SIX1, RNASET2, BMS1, DHCR24, WIPF1, TBC1D20, MUSK, CNTN4, SCN1A, DOCK6, TAPBP, DCHS1, MAPK1, YARS2, ZMYND10, POMGNT2, BRIP1, SEMA3E, LHX1, RAG1, RPGRIP1L, SMC1A,
FSHR, KRAS, LTBP4, EVC, MYH8, PEPD, MKS1, ALX1, SPEG, DHODH, TUFM, INPP5E, GNAI3, TCF4, SH3BP2, MYCN, GATA1, RSPH9, ELAC2, BBS9, ADSL, GPX4, NDE1, UPF3B, GABRD,
CD79A, WT1, TFAP2B, HPGD, RAB3GAP1, RB1, ZFPM2, NSD2, SLC25A22, PDGFB, CCND2, EOGT, RXYLT1, PAFAH1B1, COL1A1, MT-TW, CTNS, EHMT1, CHRNG, TNFRSF11B, CAV1, RARB, HDAC4, NOTCH1, GTF2IRD1,
DYRK1A, ADK, SHOC2, POLR1D, TGFB1, LARGE1, COL11A1, VDR, FANCC, TNFRSF13B, KCNE5, UFD1, SLC12A6, FGF20, POLE, KDM5C, ACADSB, MT-ND6, OPHN1, BBS7, DYNC2I1, SLC35A3, ACO2, CTSD
